Organism: Homo sapiens
Source: Harmonizome

Adenosine P1 receptors: ADORA1, ADORA2A, ADORA2B, ADORA3
The retinoid cycle in cones (daylight vision): DHRS3, OPN1LW, OPN1MW, OPN1SW, RBP3, RLBP1
Cell redox homeostasis: DLAT, FGD1
  Any process that maintains the redox environment of a cell or compartment within a cell. (Gene Ontology, GO_0045454)
Alpha-oxidation of phytanate: HACL1, PHYH, SLC25A17, SLC27A2
Sulfide oxidation to sulfate: ETHE1, SLC25A10, SQOR, SUOX, TST
Activation and oligomerization of BAK protein: BAK1, BID
Formation of apoptosome: APAF1, CASP9, CYCS
Nonhomologous End-joining (NHEJ): LIG4, PRKDC, TDP1, XRCC4, XRCC5, XRCC6
betaKlotho-mediated ligand binding: FGF19, FGFR4, KLB
Breakdown of the nuclear lamina: CASP6, LMNA, LMNB1
Nef mediated downregulation of CD28 cell surface expression: AP2M1, CD28
Beta oxidation of myristoyl-CoA to lauroyl-CoA: ACADL, HADHA, HADHB
Beta oxidation of palmitoyl-CoA to myristoyl-CoA: ACADVL, HADHA, HADHB
AKT-mediated inactivation of FOXO1A: AKT1, AKT2, AKT3, FOXO1
Vasopressin-like receptors: AVP, AVPR1A, AVPR1B, AVPR2, OXT, OXTR
PLC-mediated hydrolysis of PIP2: PLCG2
Linoleic acid (LA) metabolism: ABCD1, ACSL1, ELOVL2, ELOVL5, FADS1, FADS2
Viral RNP Complexes in the Host Cell Nucleus: HSPA1A
Regulation of thyroid hormone activity: DIO1, DIO2, DIO3
NADPH regeneration: IDH1
  A metabolic process that generates a pool of NADPH by the reduction of NADP+. (Gene Ontology, GO_0006740)
Activation, myristolyation of BID and translocation to mitochondria: BID, CASP8, GZMB, NMT1
PAOs oxidise polyamines to amines: PAOX, SMOX
Class II GLUTs: SLC2A11, SLC2A5, SLC2A7, SLC2A9
The IPAF inflammasome: CASP1, NLRC4
Fructose catabolism: ALDOB, KHK
  The chemical reactions and pathways resulting in the breakdown of fructose, the ketohexose arabino-2-hexulose. (Gene Ontology, GO_0006001)
FGFR1b ligand binding and activation: FGF1, FGF10, FGF2, FGF22, FGF3
Scavenging by Class B Receptors: APOA1, APOB, CD36, SAA1, SCARB1
Activation of CaMK IV: CALM1, CAMK4
SUMO is conjugated to E1 (UBA2:SAE1): SAE1, SUMO1, SUMO2, SUMO3, UBA2
Signaling by FGFR2 amplification mutants: FGFR2

Collection: Reactome Pathways 2014
